Gene list: SMC3
Species: Homo sapiens
Database: Harmonizome dataset Pathway Commons Protein-Protein Interactions
Description: structural maintenance of chromosomes 3. This gene belongs to the SMC3 subfamily of SMC proteins. The encoded protein occurs in certain cell types as either an intracellular, nuclear protein or a secreted protein. The nuclear form, known as structural maintenance of chromosomes 3, is a component of the multimeric cohesin complex that holds together sister chromatids during mitosis, enabling proper chromosome segregation. Post-translational modification of the encoded protein by the addition of chondroitin sulfate chains gives rise to the secreted proteoglycan bamacan, an abundant basement membrane protein. [provided by RefSeq, Jul 2008] (NCBI Entrez Gene Database, 9126)
Link: http://www.ncbi.nlm.nih.gov/gene/9126
Set type: interacting protein
Association: protein-protein associations from low-throughput or high-throughput protein-protein interaction data
Measurement: association by data aggregation

Genes (1846):
ABCF1, ABCF3, ABI1, ABR, ABRAXAS2, ACACB, ACAP2, ACIN1, ACOT11, ACOT8, ACSF2, ACSL1, ACSL3, ACSL4, ACTB, ACTL6A, ACTN4, ACTR1A, ACTR2, ADAM10, ADAR, ADD3, ADNP, ADRM1, AFG2A,
AFG2B, AFG3L2, AGK, AGPS, AHNAK, AIDA, AIFM1, AIRE, AKAP8, AKAP8L, AKT1S1, ALDH3A2, ALG1, ALYREF, AMBRA1, ANAPC1, ANAPC2, ANAPC7, ANKFY1, ANKRD11, ANKRD28, ANKRD44, ANLN, ANXA1, ANXA11,
ANXA2, ANXA3, ANXA4, ANXA5, ANXA6, ANXA7, ANXA9, AP1B1, AP1G1, AP1M2, AP1S1, AP2A1, AP2A2, AP2B1, AP2M1, AP3B1, AP3D1, AP3M1, AP3S1, APBB1IP, APC, API5, APMAP, APPL2, AQR,
ARAF, ARAP1, ARAP3, ARCN1, ARF1, ARF4, ARF5, ARF6, ARFGEF1, ARFGEF2, ARFIP1, ARFRP1, ARGLU1, ARHGAP1, ARHGAP17, ARHGAP18, ARHGAP35, ARHGAP8, ARHGEF1, ARHGEF10L, ARHGEF2, ARHGEF26, ARID1A, ARL1, ARL15,
ARL2, ARL5A, ARL6IP1, ARL8A, ARL8B, ASAH1, ASAP1, ASPH, ASPSCR1, ATAD2, ATAD3A, ATAD3B, ATG14, ATG2B, ATG3, ATG4B, ATG5, ATG7, ATM, ATP1A1, ATP1B3, ATP2A2, ATP2A3, ATP2B4, ATP5F1A,
ATP5F1B, ATP5F1C, ATP5MF, ATP5MK, ATP5PB, ATP5PO, ATP6V0C, ATP6V0D1, ATP6V1A, ATP6V1B2, ATP6V1C1, ATP6V1C2, ATP6V1D, ATP6V1E1, ATP6V1G1, ATP6V1H, ATR, ATRX, ATXN10, AUP1, AURKA, AURKB, B3GNT1, BABAM1, BAG2,
BAG6, BAIAP2, BAZ1A, BAZ1B, BCAP29, BCAP31, BCAS2, BCCIP, BCL7C, BCLAF1, BDH1, BECN1, BET1, BID, BIN1, BLM, BLOC1S1, BLOC1S2, BLOC1S4, BLOC1S5, BLOC1S6, BMI1, BMS1, BNIP1, BRCA1,
BRCA2, BRD2, BRD4, BRD7, BRD8, BRIX1, BSG, BTAF1, BUB1, BUB1B, BUB3, BZW1, BZW2, C1QBP, C8orf33, CAB39, CACYBP, CAD, CADPS2, CALM1, CALR, CALU, CAMKK2, CAND1, CANX,
CAPG, CAPRIN1, CAPZA1, CARD10, CASK, CASP4, CBX4, CC2D1A, CCDC158, CCDC50, CCDC85C, CCNB1, CCNB2, CCNC, CCND1, CCNT1, CCT2, CCT3, CCT4, CCT5, CCT6A, CCT7, CCT8, CDC16, CDC20,
CDC23, CDC27, CDC42, CDC42BPB, CDC42BPG, CDC42EP1, CDC42SE2, CDC45, CDC5L, CDC73, CDCA5, CDIPT, CDK1, CDK11A, CDK12, CDK19, CDK2, CDK3, CDK4, CDK5, CDK8, CDK9, CDKN2AIP, CEBPZ, CENPF,
CENPV, CEP192, CEP63, CEPT1, CERS1, CFL1, CHCHD3, CHD1L, CHD3, CHD4, CHD6, CHD7, CHD8, CHEK1, CHERP, CHLSN, CHMP1A, CHMP1B, CHMP2A, CHMP5, CHMP6, CHP1, CIB1, CIP2A, CISD2,
CKAP5, CLASP1, CLASP2, CLCC1, CLCN7, CLINT1, CLN5, CLN6, CLP1, CLPB, CLPP, CLPTM1, CLPX, CLTA, CLTC, CLU, CNN2, CNOT1, CNOT10, CNOT12, CNOT3, CNPY3, COG3, COG4, COG5,
COMMD3, COMT, COPA, COPB1, COPB2, COPE, COPG1, COPG2, COPS3, COPS5, COPS6, COPZ1, COXFA4, CPLX1, CPNE1, CPNE3, CPSF1, CPSF2, CPSF3, CPSF4, CPSF7, CPT1A, CROCC, CSE1L, CSK,
CSNK1A1, CSNK1D, CSNK2A1, CSNK2A2, CSNK2B, CSTF1, CSTF3, CTCF, CTNNA1, CTNNB1, CTNND1, CTSA, CTTN, CUL1, CUL2, CUL3, CUX1, CWC15, CYB5R3, CYLD, CYP51A1, DAP3, DARS1, DCTN1, DCTN2,
DCTN3, DDB1, DDOST, DDX1, DDX17, DDX19A, DDX19B, DDX20, DDX21, DDX23, DDX27, DDX39A, DDX39B, DDX3X, DDX41, DDX42, DDX46, DDX47, DDX5, DDX50, DDX6, DEPDC7, DGKK, DGKQ, DHCR7,
DHRS7, DHRS7B, DHX15, DHX30, DHX57, DHX8, DHX9, DIABLO, DIAPH1, DIAPH3, DICER1, DIDO1, DIMT1, DISC1, DKC1, DMAP1, DNAJA1, DNAJA2, DNAJA3, DNAJA4, DNAJB1, DNAJB11, DNAJB12, DNAJB2, DNAJB6,
DNAJC13, DNM1L, DNM2, DNMBP, DNTTIP2, DOCK1, DOCK2, DOCK5, DOCK6, DOCK8, DOP1B, DPF2, DPM1, DRG1, DSP, DST, DTNBP1, DTYMK, DUSP3, DYNC1H1, DYNC1I2, DYNC1LI1, DYNC1LI2, DYNLL1, DYNLRB1,
DZIP3, E2F1, EBNA1BP2, ECPAS, ECSIT, ECT2, EDC4, EED, EEF1A1, EEF1AKMT3, EEFSEC, EFTUD2, EGFR, EHD1, EHD4, EHMT1, EIF2B1, EIF2B2, EIF2B3, EIF2B4, EIF2B5, EIF2D, EIF2S1, EIF2S2, EIF2S3,
EIF3B, EIF3E, EIF3G, EIF3H, EIF3I, EIF3L, EIF4A1, EIF4A2, EIF4A3, EIF4G2, EIF5B, EIF6, ELAVL1, ELF2, ELMO3, ELOC, ELP1, EMD, ENAH, ENTR1, EPB41L2, EPB41L3, EPB41L5, EPHA2, EPHB2,
EPHX1, EPPK1, EPRS1, EPS8, EPS8L2, EPS8L3, ERAL1, ERBB3, ERBIN, ERCC1, ERCC6, ERCC6L, ERGIC1, ERGIC2, ERGIC3, ERLIN1, ERLIN2, ERP44, ESCO1, ESCO2, ESPL1, ESYT1, ESYT2, ETF1, ETV5,
ETV6, EWSR1, EXOC1, EXOC2, EXOC3, EXOC4, EXOC5, EXOC6, EXOC7, EXOC8, EXOSC10, EXOSC2, EXOSC3, EXOSC6, EXPH5, FAF1, FAF2, FAM193A, FANCD2, FANCI, FAR1, FARSB, FASN, FBF1, FBL,
FBXO25, FBXO6, FDFT1, FEN1, FER, FERMT1, FEZ1, FEZ2, FGD3, FGD4, FHOD1, FIG4, FIP1L1, FKBP8, FLII, FLNA, FLNB, FLNC, FLOT1, FNBP1L, FOXK1, FOXK2, FRMPD3, FUBP1, FUS,
FYTTD1, G3BP1, G3BP2, GAA, GADD45GIP1, GALC, GANAB, GAPDH, GAPVD1, GATAD2A, GATAD2B, GBA1, GBF1, GCDH, GCFC2, GCN1, GDI2, GDPD1, GEMIN2, GEMIN4, GEMIN5, GEMIN6, GIGYF2, GLUD1, GLYR1,
GM2A, GMPS, GNA11, GNA14, GNAI1, GNAI2, GNAI3, GNAQ, GNAS, GNB1, GNB3, GNL3, GNPAT, GOLGA2, GOLGA7, GOLGB1, GOLIM4, GOLPH3, GOLPH3L, GOLT1B, GOPC, GOSR1, GOSR2, GPAT4, GPRC5A,
GPS2, GRB2, GRIPAP1, GRTP1, GRWD1, GSDME, GSK3B, GSPT1, GTF2I, GTF3C1, GTF3C2, GTF3C3, GTF3C4, GTF3C5, GTF3C6, GTPBP1, GTPBP4, GULP1, H1-1, H1-10, H1-4, H2AC6, H2AX, H2BC12, H2BC17,
H3-4, H3C2, H4C6, HACD3, HADHA, HADHB, HAUS1, HAUS3, HAUS7, HAX1, HBS1L, HCFC1, HDAC1, HDAC11, HDAC2, HDAC5, HDAC8, HDAC9, HDGF, HDLBP, HEATR1, HECTD1, HELLS, HGS, HHIP,
HIC2, HIGD1A, HIP1, HIP1R, HIRA, HJURP, HLA-B, HLA-C, HLTF, HM13, HMGA1, HNF4A, HNRNPA0, HNRNPA1, HNRNPA2B1, HNRNPA3, HNRNPAB, HNRNPC, HNRNPD, HNRNPF, HNRNPH1, HNRNPK, HNRNPM, HNRNPR, HNRNPU,
HOOK1, HOOK2, HSD17B12, HSP90AA1, HSP90AB1, HSP90B1, HSPA12A, HSPA1B, HSPA4, HSPA4L, HSPA5, HSPA6, HSPA8, HSPB1, HSPBP1, HSPD1, HSPH1, HTATSF1, HTT, HUWE1, HYOU1, IARS1, IFIH1, IFT54, IGF2BP1,
IGF2BP3, IK, IKZF1, ILF2, ILF3, ILK, ILKAP, IMMT, IMPDH2, INTS1, INTS10, INTS12, INTS13, INTS14, INTS15, INTS3, INTS6, INTS8, IPCEF1, IPO5, IPO7, IPO8, IPO9, IQGAP1, IQGAP2,
IQGAP3, IRF9, IRS4, IST1, ITCH, ITPK1, JAK1, KANSL1, KCTD10, KCTD3, KDELR2, KDM1A, KHDRBS1, KHDRBS2, KIF11, KIF1A, KIF20B, KIF21A, KIF27, KIF2A, KIF2C, KIF3A, KIF3B, KIF4A, KIF5B,
KIFAP3, KIFBP, KIFC1, KLC1, KLC2, KLC4, KLHDC2, KMT2D, KNL1, KNTC1, KPNA1, KPNA2, KPNB1, KRI1, KTI12, LAGE3, LAMP1, LAMP2, LAMTOR3, LANCL1, LARS1, LAS1L, LCN1, LCN1P1, LDLRAP1,
LEMD3, LENG9, LETM1, LGMN, LGR5, LIMS1, LIN7C, LMAN2, LMBR1, LMNA, LMNB1, LMO7, LPCAT1, LRBA, LRCH4, LRP10, LRPPRC, LRRC1, LRRC40, LRRC47, LRRC59, LRWD1, LSG1, LUC7L2, LYN,
LYPLAL1, LZTR1, MACF1, MAD1L1, MAD2L1, MAGED1, MAGED2, MAGEE2, MAIP1, MAP1S, MAP2K2, MAP2K3, MAP2K4, MAP2K7, MAP7, MAPK1, MAPK13, MAPK14, MAPK3, MAPK7, MAPK8, MAPK8IP3, MAPKAPK2, MAPKAPK3, MAPRE1,
MARK2, MARS1, MAT2A, MATR3, MBD3, MCC, MCCC2, MCM2, MCM3, MCM4, MCM5, MCM6, MCM7, MCMBP, MDC1, MDM2, MDN1, MECP2, MED12, MED12L, MED13, MED13L, MED14, MED15, MED16,
MED17, MED20, MED23, MED24, MED25, MED26, MED27, MED29, MED4, MED8, MED9, MELK, METTL13, MEX3C, MGME1, MICOS13, MISP, MKI67, MLF2, MLH1, MLKL, MME, MMS19, MOB1B, MOGS,
MON2, MORF4L1, MORF4L2, MOSPD2, MOV10, MPP2, MRE11, MRPS27, MRPS31, MRTO4, MSH2, MSH6, MTA1, MTA2, MTA3, MTDH, MTHFD2, MTMR3, MTOR, MTREX, MTX1, MVB12A, MVP, MXD1, MXD3,
MXD4, MXI1, MYBBP1A, MYC, MYCBP2, MYH9, MYO15B, MYO6, MYO7B, MYOF, NAAA, NACA, NACC1, NAGLU, NAPA, NAPG, NASP, NAT10, NBN, NCAPD2, NCAPG, NCAPH, NCLN, NCOR1, NCOR2,
NCSTN, NDC80, NDUFA10, NDUFA8, NDUFS2, NDUFS3, NEDD1, NEDD8, NEK4, NEK6, NEK9, NELFB, NELFCD, NEU1, NF1, NF2, NFATC4, NFIC, NFKB2, NIBAN2, NIPBL, NIPSNAP1, NKIRAS2, NLRX1, NOLC1,
NOMO1, NONO, NOP2, NOP56, NOP58, NOTCH1, NOTCH2, NPLOC4, NPM1, NR2C2, NR2F2, NR2F6, NRAS, NRBF2, NRBP1, NRG1, NSDHL, NSF, NSMCE2, NSMCE3, NSUN5, NUCLEOLIN, NUDC, NUDT21, NUF2,
NUMA1, NUP107, NUP133, NUP153, NUP155, NUP205, NUP210, NUP37, NUP50, NUP85, NUP93, NUP98, OBI1, OBSL1, OGDH, OLA1, ORC2, ORC3, OSBP, OSBPL10, OSBPL11, OSBPL3, OSBPL8, OSGEP, OXSR1,
PABPC1, PABPN1, PACSIN2, PAK1, PAK4, PARP1, PARP4, PARVA, PARVB, PAXBP1, PAXIP1, PBRM1, PCBP1, PCBP2, PCF11, PCGF2, PCGF6, PCNA, PCNT, PCTP, PCYOX1, PDCD11, PDCD4, PDCD6, PDCD6IP,
PDLIM7, PDS5A, PDS5B, PDZD8, PELO, PELP1, PES1, PFKM, PFKP, PGAM5, PGRMC1, PGRMC2, PHB1, PHB2, PHC1, PHC2, PHC3, PHGDH, PHIP, PHLDA2, PHLDA3, PI4KA, PICALM, PICK1, PIK3C2B,
PIK3C3, PIK3R1, PIK3R4, PIKFYVE, PIN1, PITPNA, PITPNB, PITPNM1, PKN2, PKP3, PLA2G4A, PLA2G4B, PLEC, PLEK2, PLEKHA1, PLEKHA2, PLEKHA5, PLEKHA7, PLEKHF2, PLEKHG1, PLEKHG3, PLEKHH1, PLIN3, PLK1, PLRG1,
PLS1, PMF1, PML, PMS1, PNN, POGZ, POLD1, POLDIP2, POLDIP3, POLE, POLR1C, POLR2A, POLR2B, POLR2E, POLR2H, POLR3D, POLR3E, POLRMT, PPAN, PPFIA1, PPM1A, PPM1B, PPM1D, PPP1CA, PPP1CB,
PPP1R12A, PPP1R7, PPP1R9A, PPP1R9B, PPP2CA, PPP2R1A, PPP2R1B, PPP2R2A, PPP2R5C, PPP2R5E, PPP4R3A, PPP5C, PPP6C, PPP6R1, PPP6R2, PPP6R3, PPT1, PRAF2, PRCC, PRKAA1, PRKAA2, PRKAB1, PRKAG1, PRKAR2A, PRKCD,
PRKDC, PRP4K, PRPF19, PRPF3, PRPF40A, PRPF6, PRPF8, PSAP, PSEN1, PSIP1, PSMC1, PSMC2, PSMC3, PSMC4, PSMC5, PSMC6, PSMD1, PSMD11, PSMD12, PSMD13, PSMD2, PSMD3, PSTPIP2, PTBP1, PTBP2,
PTBP3, PTGES2, PTK2, PTK2B, PTOV1, PTP4A1, PTPN1, PTPN6, PTPN9, PUF60, PUM1, PUM2, PURA, PWP1, PWP2, PYCR2, RAB10, RAB11A, RAB11B, RAB13, RAB14, RAB17, RAB18, RAB19, RAB1A,
RAB1B, RAB20, RAB21, RAB23, RAB25, RAB2A, RAB33B, RAB35, RAB3GAP1, RAB3GAP2, RAB43, RAB4A, RAB5A, RAB5B, RAB5C, RAB6A, RAB7A, RAB8A, RAB9A, RABAC1, RABEP1, RABL2A, RABL3, RABL6, RAC1,
RACGAP1, RACK1, RAD18, RAD21, RAD23B, RAD50, RAE1, RAI14, RALA, RALB, RALY, RAN, RANBP1, RANBP17, RANBP2, RANBP9, RANGAP1, RAP1A, RAP1GDS1, RAP2B, RAPGEF4, RARS1, RASL11A, RASSF8, RAVER1,
RB1, RBBP4, RBBP5, RBBP7, RBM10, RBM12B-AS1, RBM14, RBM15, RBM17, RBM22, RBM28, RBM34, RBM39, RBM4, RBM45, RBM7, RBMX, RBX1, RCC1, RCC2, RCN1, RCN2, RCOR1, RCOR2, RDH11,
RDH13, REC8, REPS1, RFC1, RFC2, RFC3, RFC4, RFC5, RFX1, RFX5, RHBDD2, RHEB, RHOA, RHOF, RHOG, RHOT1, RHOT2, RIC8A, RIF1, RIMS1, RIN1, RING1, RINT1, RIOK1, RMND1,
RNF130, RNF17, RNF2, RNF32-DT, RNF8, RO60, ROCK1, ROCK2, RPA1, RPA2, RPA3, RPGR, RPL12, RPL13, RPL13A, RPL14, RPL17, RPL18, RPL19, RPL21, RPL22, RPL23, RPL23A, RPL24, RPL29,
RPL3, RPL31, RPL32, RPL34, RPL35, RPL35A, RPL36, RPL4, RPL5, RPL6, RPL7, RPL7A, RPL8, RPLP0, RPLP1, RPN1, RPN2, RPS10, RPS11, RPS12, RPS13, RPS14, RPS15A, RPS16, RPS18,
RPS19, RPS23, RPS25, RPS27, RPS28, RPS3, RPS4X, RPS5, RPS6KA1, RPS6KA3, RPS6KA4, RPS6KA5, RPS6KB2, RPS7, RPS9, RRAS, RRAS2, RRP12, RRP1B, RSF1, RSL1D1, RSU1, RTCB, RTN3, RTN4,
RUBCN, RUBCNL, RUFY1, RUNX1, RUVBL1, RUVBL2, RXRB, S100A11, SACM1L, SAR1A, SART1, SAXO6, SCAF8, SCAMP1, SCAMP2, SCAMP3, SCAMP4, SCARB2, SCCPDH, SCFD1, SCFD2, SCO2, SCP2, SCRIB, SCYL1,
SCYL2, SDF2L1, SDF4, SDHA, SEC16A, SEC22B, SEC23A, SEC23B, SEC24C, SEC31A, SEC31B, SEC61A1, SEC61B, SEC61G, SEH1L, SEL1L, SELENBP1, SENP3, SEPTIN10, SEPTIN11, SEPTIN14, SEPTIN2, SEPTIN7, SEPTIN8, SEPTIN9,
SETX, SF3A1, SF3A2, SF3A3, SF3B1, SF3B2, SF3B3, SF3B4, SFI1, SFN, SFPQ, SFT2D2, SFT2D3, SGK3, SGO1, SH2D3A, SH3BP1, SH3GL2, SH3GLB1, SH3GLB2, SHB, SHC1, SHD, SHKBP1, SHOC2,
SHROOM3, SIGMAR1, SIN3A, SKP1, SLC16A1, SLC1A5, SLC25A1, SLC25A10, SLC25A11, SLC25A12, SLC25A13, SLC25A19, SLC25A21, SLC25A22, SLC25A3, SLC25A33, SLC25A4, SLC25A42, SLC25A5, SLC25A6, SLC27A4, SLC2A1, SLC30A9, SLC39A7, SLC3A2,
SLC7A5, SMAD2, SMAD4, SMARCA2, SMARCA5, SMARCAD1, SMARCB1, SMARCC1, SMARCC2, SMARCD1, SMARCE1, SMC1A, SMC1B, SMC2, SMC4, SMCHD1, SMG1, SMN2, SNAP23, SNAP29, SNAPC4, SNAPIN, SND1, SNF8, SNPH,
SNRNP200, SNRNP40, SNRNP70, SNRPA, SNRPA1, SNRPB, SNRPB2, SNRPD1, SNRPD3, SNRPE, SNRPF, SNTB2, SNUPN, SNW1, SNX1, SNX12, SNX13, SNX14, SNX15, SNX17, SNX18, SNX2, SNX27, SNX3, SNX4,
SNX5, SNX6, SNX7, SNX8, SNX9, SON, SOX2, SPAG5, SPC25, SPECC1, SPECC1L, SPEN, SPTAN1, SPTBN1, SPTLC1, SPTLC2, SQSTM1, SREK1, SRP19, SRP54, SRP68, SRP72, SRPK1, SRPRB, SRRM1,
SRRM2, SRSF1, SRSF11, SRSF2, SRSF3, SRSF4, SRSF5, SRSF6, SRSF7, SSBP1, SSR1, SSR3, SSR4, SSRP1, SSU72, SSUH2, STAB1, STAG1, STAG2, STAG3, STAM, STAMBPL1, STARD10, STARD5, STARD7,
STAT1, STAT2, STAT3, STAT5A, STAT5B, STAT6, STAU1, STEAP3, STIP1, STK24, STK38, STK39, STOML2, STT3A, STT3B, STUB1, STX12, STX16, STX17, STX18, STX3, STX4, STX5, STX7, STXBP2,
STXBP3, SUB1, SUCLA2, SUGT1, SUMO1, SUMO2, SUPT16H, SUPT5H, SUPV3L1, SUZ12, SVIL, SWAP70, SYCP3, SYK, SYMPK, SYNCRIP, SYNE2, SYNJ2BP, TAF12, TAF15, TAF5L, TAF9, TAGLN2, TANC2, TAOK1,
TAOK3, TAP1, TAP2, TARDBP, TARS2, TBC1D1, TBC1D10B, TBC1D15, TBC1D17, TBC1D4, TBC1D7, TBC1D9B, TBCD, TBK1, TBKBP1, TBL1XR1, TCAF1, TCP1, TEC, TECR, TELO2, TERF1, TERF2, TFIP11, TFRC,
TGFBRAP1, THAP1, THOC1, THOC2, THRAP3, TIAL1, TIMM13, TIMM23, TIMM50, TIMMDC1, TJP1, TJP2, TLN1, TLN2, TM9SF1, TM9SF4, TMED1, TMED10, TMED9, TMEM161A, TMEM33, TMOD3, TMPO, TMX1, TNFAIP2,
TNFAIP8, TNK1, TNPO1, TOM1, TOMM22, TOMM70, TOP1, TOP2A, TOR1AIP1, TOX4, TP53, TP53BP1, TP53BP2, TPM3, TPM4, TPR, TPX2, TRABD, TRAFD1, TRAP1, TRAPPC3, TRAPPC4, TRAPPC5, TRIM21, TRIM24,
TRIM28, TRIM41, TRIP12, TRIP13, TRMT1L, TRRAP, TRUB1, TSC1, TSG101, TSR1, TTC19, TTC27, TTF2, TTI1, TTK, TUBA1A, TUBA1B, TUBA1C, TUBA3E, TUBA4A, TUBB, TUBB1, TUBB2B, TUBB3, TUBB4A,
TUBB4B, TUBB6, TUBG1, TUBGCP2, TUBGCP3, TUBGCP4, TUFM, TWF1, TXLNA, TXLNG, U2AF1, U2AF2, U2SURP, UBA5, UBC, UBD, UBE2M, UBE2N, UBE2Q1, UBE2S, UBE3C, UBL4A, UBN1, UBR5, UCHL3,
UCHL5, UFD1, UHRF1, ULK3, UMPS, UNC45A, UNC93B1, UPF1, UPF2, URGCP, USE1, USH1C, USO1, USP10, USP13, USP24, USP39, USP48, USP7, USP8, USP9X, UTP14A, UTP18, UTP4, UTP6,
UVRAG, VAC14, VAMP3, VAMP7, VAMP8, VAPA, VAPB, VASP, VAT1, VAV2, VCP, VDAC1, VIM, VIPAS39, VPS11, VPS16, VPS18, VPS25, VPS26A, VPS28, VPS29, VPS33A, VPS33B, VPS35, VPS36,
VPS37B, VPS39, VPS45, VPS4A, VPS4B, VPS51, VPS52, VRK1, VTA1, VTI1A, WAPL, WASF2, WASH2P, WASHC2A, WASHC4, WASHC5, WASL, WDFY1, WDFY3, WDHD1, WDR18, WDR33, WDR36, WDR5, WDR6,
WDR74, WFDC5, WIZ, WLS, WRAP73, WRNIP1, XAB2, XPO1, XPO4, XPO5, XPO6, XPO7, XPOT, XRCC5, XRCC6, XRN2, YBX2, YBX3, YEATS4, YIF1A, YKT6, YLPM1, YME1L1, YTHDC2, YWHAB,
YWHAE, YWHAG, YWHAH, YWHAQ, YWHAZ, YY1, ZBTB7C, ZC3H11A, ZC3HAV1, ZC3HC1, ZFPL1, ZFR, ZFYVE1, ZMYM2, ZNF326, ZNF546, ZNF638, ZSCAN2, ZW10, ZWILCH, ZWINT
